Transcription factor: TBX20 (T-box transcription factor 20)
Species: Homo sapiens
Database: ChEA3 tissue library, liver
Content: genes co-expressed with the factor in samples of this tissue

Co-expressed genes (300):
ASIP RYR1 INMT-MINDY4 ZFP91-CNTF EIF1P7 CTC-260E6.2 AC002985.3 ARPC4-TTLL3 DHX40P1 CHURC1-FNTB RP3-369A17.6 LL22NC03-75A1.9 PMF1-BGLAP CATSPER3 RP11-378N18.1 AC004062.2 ABC9-43961700F1.1 AC004866.1 AC005042.1 AC006133.3 AC006499.9 AC007322.5 AC008622.1 AC008641.1 AC009121.1
LINC03052 AC010086.5 AC010154.2 AC010518.3 AC011380.1 AC012363.1 AC015818.6 AC016734.1 AC018902.1 AC022210.1 AC023274.4 AC026449.1 AC027124.3 AC055866.1 AC063956.1 AC063956.2 AC069157.1 AC069499.1 AC073130.2 AC091304.1 AC098784.1 AC104581.1 AC105009.1 AC107399.1 AC126407.1
AC137675.1 AF196972.10 AL049872.1 AL135842.1 AL138751.1 AL158839.1 AL162426.1 AL356135.1 AP001888.1 BPY2DP CDY11P CDY12P CDY13P CDY14P CDY17P CDY23P CDY2B CDY3P CDY5P CDY8P CDY9P CH17-184J24.2 CH17-184J24.3 CH17-184J24.4 CH17-184J24.5
CH17-220P3.1 CH17-220P3.2 CH17-220P3.3 CH17-223I5.10 CH17-223I5.7 CHEK2P4 COTL1P2 CR759815.1 CR847794.1 CT476828.15 CT476828.7 CT476828.8 CTD-2031P19.4 CTD-2526L21.2 CTD-3093M3.1 CTD-3216D2.4 DASS-23B5.2 DASS-397D15.5 DEFB108A DEFB114 DLGAP5P1 DNAJC19P2 DNAJC19P3 DUX4L1 DUX4L2
DUX4L21 DUX4L3 DUX4L5 DUX4L6 FABP5P13 FAM90A22 FCF1P9 GU182339.6 GU182343.5 GU182353.5 GU182354.3 GU182354.5 GU182355.5 GU182358.3 HCG19P HLA-N HSFY6P HSFY7P HSFY8P IGHD1-1 IGHD1-14 IGHD1-20 IGHD1-26 IGHD1-7 IGHD1OR15-1A
IGHD1OR15-1B IGHD2-21 IGHD2OR15-2A IGHD2OR15-2B IGHD3OR15-3A IGHD3OR15-3B IGHD4-11 IGHD4-17 IGHD4-23 IGHD4-4 IGHD4OR15-4A IGHD4OR15-4B IGHD5-12 IGHD5-18 IGHD5-24 IGHD5-5 IGHD5OR15-5A IGHD5OR15-5B IGHD6-13 IGHD6-19 IGHD6-25 IGHD6-6 IGHD7-27 IGHV1OR16-2 IGHVII-15-1
IGHVII-62-1 IGHVII-65-1 IGHVIII-22-2 IGHVIII-5-1 IGHVIII-67-2 IGKV2D-19 IGKV2D-36 IGKV3D-34 IGLV3-31 IGLVI-42 IGLVVII-41-1 KB-1582A10.2 KRT18P53 KRTAP9-10P KSR1P1 LL22NC03-23C6.15 MICG MRPS16P3 MTCO1P56 MTCO2P3 MTND1P1 MTND2P3 MTND3P3 MTND4LP19 MTND6P1
NDUFA5P7 NEK4P1 NMTRS-TGA3-1 OR11H2 OR1M4P OR2N1P OR2U2P OR4A42P OR4K13 OR51C4P OR8I1P PNPLA4P1 PRAMEF29P RAB9AP5 RBBP4P6 RBMY2KP REXO1L10P REXO1L6P REXO1L9P RP1-169P22.2 RP1-37N7.7 RP1-66C13.2 RP11-100N3.2 RP11-105L10.1 RP11-109F19.1
RP11-121C1.1 RP11-1236K1.11 RP11-1437A8.2 RP11-144A16.5 RP11-145M9.2 RP11-157B13.1 RP11-157B13.10 RP11-157B13.14 RP11-157F24.1 RP11-163O19.11 RP11-183E24.1 RP11-185J20.2 RP11-1O2.2 RP11-21I4.4 RP11-23E10.5 RP11-241N4.2 RP11-248E9.4 RP11-289I10.3 RP11-296L20.1 RP11-31A23.1 RP11-324E6.8 RP11-32B5.4 RP11-332E19.1 RP11-344N17.13 RP11-344N17.2
RP11-359P14.3 RP11-373F14.1 RP11-37O16.8 RP11-390C19.1 RP11-395E19.5 RP11-404J24.1 RP11-421H10.2 RP11-432M8.4 RP11-435I10.6 RP11-441G8.1 RP11-450H5.3 RP11-463J7.1 RP11-467N20.6 RP11-467N20.8 RP11-475F14.1 RP11-483E23.12 RP11-485B17.9 RP11-500K19.2 RP11-529A4.10 RP11-529J17.5 RP11-52B19.8 RP11-534P19.1 RP11-536C10.22 RP11-536P16.11 RP11-536P16.3
RP11-539D10.1 RP11-552E4.4 RP11-552J9.13 RP11-567B20.1 RP11-586K12.5 RP11-586K12.7 RP11-627K11.5 RP11-716D19.1 RP11-726G23.6 RP11-726G23.8 RP11-733D4.2 RP11-762J3.1 RP11-932O9.3 RP3-491M17.1 RP4-655C5.7 RP5-1014O16.9 RP5-1108M17.5 RP5-1174J21.1 RP5-824H1.1 RP5-945F2.1 RP5-998N21.3 RP6-166C19.17 RP6-166C19.18 RP6-166C19.20 RP6-166C19.23
RPL41P1 RPL41P5 SLC25A1P2 SNRPGP7 SNX3P1Y SPDYE13 SURF6P1 ELOCP11 ELOCP16 ELOCP17 ELOCP35 ELOCP4 TEX28P1 TEX28P2 TRAPPC2P8 TRAPPC2P9 TRAV9-1 TRBD1 TRDD1 TRDD2 TRDD3 TRIAP1P1 TRIM60P9Y TSPY14P TSPY16P
